Gene list: Severe Combined Immunodeficiency Disease
Species: Homo sapiens
Database: Enrichr library GeDiPNet 2023
Set type: genes associated with a disease
Resource: http://gedipnet.bicnirrh.res.in/

Genes (71):
- IL2RA (interleukin 2 receptor subunit alpha)
- MALT1 (MALT1 paracaspase)
- AK2 (adenylate kinase 2)
- PKIG (cAMP-dependent protein kinase inhibitor gamma)
- MYH7 (myosin heavy chain 7)
- CTPS1 (CTP synthase 1)
- IL21R (interleukin 21 receptor)
- MTHFD1 (methylenetetrahydrofolate dehydrogenase, cyclohydrolase and formyltetrahydrofolate synthetase 1)
- STIM1 (stromal interaction molecule 1)
- BUB1B (BUB1 mitotic checkpoint serine/threonine kinase B)
- NHEJ1 (non-homologous end joining factor 1)
- CD3D (CD3 delta subunit of T-cell receptor complex)
- MAGT1 (magnesium transporter 1)
- RAG2 (recombination activating 2)
- IL7R (interleukin 7 receptor)
- ACP5 (acid phosphatase 5, tartrate resistant)
- PIK3CD (phosphatidylinositol-4,5-bisphosphate 3-kinase catalytic subunit delta)
- TTC7A (tetratricopeptide repeat domain 7A)
- IKBKB (inhibitor of nuclear factor kappa B kinase subunit beta)
- CD247 (CD247 molecule)
- IL2RG (interleukin 2 receptor subunit gamma)
- ADA2 (adenosine deaminase 2)
- CARD11 (caspase recruitment domain family member 11)
- LCK (LCK proto-oncogene, Src family tyrosine kinase)
- ORAI1 (ORAI calcium release-activated calcium modulator 1)
- CARMIL2 (capping protein regulator and myosin 1 linker 2)
- LIG4 (DNA ligase 4)
- ICOS (inducible T cell costimulator)
- STAT5A (signal transducer and activator of transcription 5A)
- CORO1A (coronin 1A)
- STK4 (serine/threonine kinase 4)
- CTLA4 (cytotoxic T-lymphocyte associated protein 4)
- PLAA (phospholipase A2 activating protein)
- STAT5B (signal transducer and activator of transcription 5B)
- BCL11B (BCL11 transcription factor B)
- TCN2 (transcobalamin 2)
- TNFRSF4 (TNF receptor superfamily member 4)
- RMRP (RNA component of mitochondrial RNA processing endoribonuclease)
- TRAC (T cell receptor alpha constant)
- DCLRE1C (DNA cross-link repair 1C)
- GINS1 (GINS complex subunit 1)
- MYOC (myocilin)
- CD70 (CD70 molecule)
- PTPRC (protein tyrosine phosphatase receptor type C)
- FOXN1 (forkhead box N1)
- TBX1 (T-box transcription factor 1)
- STAT1 (signal transducer and activator of transcription 1)
- UNC119 (unc-119 lipid binding chaperone)
- MYOCOS (myocilin opposite strand)
- XRCC4 (X-ray repair cross complementing 4)
- TFRC (transferrin receptor)
- PIK3R1 (phosphoinositide-3-kinase regulatory subunit 1)
- PGM3 (phosphoglucomutase 3)
- CD3G (CD3 gamma subunit of T-cell receptor complex)
- LAT (linker for activation of T cells)
- JAK3 (Janus kinase 3)
- RAC2 (Rac family small GTPase 2)
- ITK (IL2 inducible T cell kinase)
- RFX5 (regulatory factor X5)
- MSN (moesin)
- PNP (purine nucleoside phosphorylase)
- DOCK8 (dedicator of cytokinesis 8)
- ADA (adenosine deaminase)
- RECQL4 (RecQ like helicase 4)
- PRKDC (protein kinase, DNA-activated, catalytic subunit)
- RAG1 (recombination activating 1)
- CHD7 (chromodomain helicase DNA binding protein 7)
- RHOH (ras homolog family member H)
- CD3E (CD3 epsilon subunit of T-cell receptor complex)
- CD27 (CD27 molecule)
- ZAP70 (zeta chain of T cell receptor associated protein kinase 70)
